# blood vessel smooth muscle

Organism: Mus musculus
Source: Alliance of Genome Resources curated wild-type expression
Aspect: anatomical structure

Genes expressed here (38):
- Acta2 (actin alpha 2, smooth muscle, aorta): (TS26, immunohistochemistry) PMID:27798236; (TS26, immunohistochemistry) PMID:17989236; 15 more
- Adcy3 (adenylate cyclase 3): (TS28, knock-in reporter)
- Arhgef12 (Rho guanine nucleotide exchange factor 12): (TS24, immunohistochemistry) PMID:14513355; (TS27, immunohistochemistry) PMID:14513355
- Axl (AXL receptor tyrosine kinase): (TS28, knock-in reporter)
- B3galt2 (UDP-Gal:betaGlcNAc beta 1,3-galactosyltransferase, polypeptide 2): (TS28, knock-in reporter)
- Cavin4 (caveolae associated 4): (TS28, immunohistochemistry) PMID:18332105
- Ckb (creatine kinase, brain): (TS23, RNA in situ) PMID:1668275
- Dag1 (dystroglycan 1): (TS28, immunohistochemistry) PMID:23940011
- Dmd (dystrophin, muscular dystrophy): (TS23, RNA in situ) PMID:1429837
- Efemp2 (epidermal growth factor-containing fibulin-like extracellular matrix protein 2): (TS28, knock-in reporter)
- Erap1 (endoplasmic reticulum aminopeptidase 1): (TS28, knock-in reporter)
- Fn1 (fibronectin 1): (TS28, immunohistochemistry) PMID:7526952
- Gabbr1 (gamma-aminobutyric acid type B receptor subunit 1): (TS28, knock-in reporter)
- Gjc1 (gap junction protein, gamma 1): (TS27, knock-in reporter) PMID:15466892
- Grik5 (glutamate receptor, ionotropic, kainate 5 (gamma 2)): (TS28, knock-in reporter)
- Heyl (hairy/enhancer-of-split related with YRPW motif-like): (TS24, RNA in situ) PMID:32857879
- Igf1r (insulin-like growth factor I receptor): (TS27, immunohistochemistry) PMID:14513355
- Itga4 (integrin alpha 4): (TS28, immunohistochemistry) PMID:7526952
- Itpk1 (inositol 1,3,4-triphosphate 5/6 kinase): (TS28, knock-in reporter) PMID:19482943
- Matr3 (matrin 3): (TS27, immunohistochemistry) PMID:25574029
- Mc1r (melanocortin 1 receptor): (TS21, RNA in situ) PMID:29316344
- Mmp17 (matrix metallopeptidase 17): (TS28, knock-in reporter)
- Myh11 (myosin, heavy polypeptide 11, smooth muscle): (TS28, immunohistochemistry) PMID:33356387; (TS28, immunohistochemistry) PMID:11121372
- Myh7b (myosin, heavy chain 7B, cardiac muscle, beta): (TS22, RNA in situ) PMID:22422726
- Mylk (myosin, light polypeptide kinase): (TS28, RNA in situ) PMID:11121372
- Myocd (myocardin): (TS27, knock-in reporter) PMID:25174608
- Nrp1 (neuropilin 1): (TS22, immunohistochemistry) PMID:22025255; (TS23, immunohistochemistry) PMID:22025255
- Ntf3 (neurotrophin 3): (TS23, knock-in reporter) PMID:20387078; (TS28, knock-in reporter) PMID:20387078
- Pde1b (phosphodiesterase 1B, Ca2+-calmodulin dependent): (TS28, knock-in reporter)
- Pdgfa (platelet derived growth factor, alpha): (TS28, knock-in reporter) PMID:25166724
- Pdgfc (platelet-derived growth factor, C polypeptide): (TS27, immunohistochemistry) PMID:11744381
- Pkd1 (polycystin 1, transient receptor potential channel interacting): (TS22, immunohistochemistry) PMID:10677526
- Pkhd1 (polycystic kidney and hepatic disease 1): (TS28, RNA in situ) PMID:12191969
- Qsox1 (quiescin Q6 sulfhydryl oxidase 1): (TS21, immunohistochemistry) PMID:18034316; (TS27, immunohistochemistry) PMID:18034316; 1 more
- Slc8a1 (solute carrier family 8 (sodium/calcium exchanger), member 1): (TS27, knock-in reporter) PMID:12502569
- Synm (synemin, intermediate filament protein): (TS27, immunohistochemistry) PMID:15265691; (TS28, immunohistochemistry) PMID:15265691
- Tcf21 (transcription factor 21): (TS25, knock-in reporter) PMID:22687751
- Zfpm2 (zinc finger protein, multitype 2): (TS24, RNA in situ) PMID:16103912

Further genes annotated to more specific terms (27):
Abhd2, Actc1, Akr1b7, Apoh, Carmn, Ccn2, Ccn5, Csrp1, Csrp2, Dab2ip, Dact1, Efnb2, Hspg2, Itgav, Lclat1, Lmod1, Notch1, Ostf1, Prdm6, Rras2, Sco1, Scpep1, Sfrp1, Synpo2l, Tmod1,
Tnnt3, Tpm2

Identifier: EMAPA:35177
Parent terms: is a smooth muscle tissue; part of tunica media
Child terms with annotated genes: arterial system smooth muscle (36); venous system smooth muscle (2)
